GO term: maintenance of apical/basal cell polarity
Species: Mus musculus
Database: Gene Ontology annotations
Description: Retaining the established polarization of a cell along its apical/basal axis.
Identifier: GO:0035090
Parent terms: is a maintenance of cell polarity; is a establishment or maintenance of apical/basal cell polarity
Child terms with annotated genes: maintenance of epithelial cell apical/basal polarity (6)
Aspect: biological process
Evidence codes: IMP mutant phenotype

Genes annotated directly (1):
- Llgl1 (LLGL1 scribble cell polarity complex component): acts upstream of or within, IMP (occurs in CNS neuron (sensu Vertebrata); occurs in corpus striatum) PMID:15037549

Further genes annotated to more specific terms (6):
Nherf1 Wnt11 Wdr1 Crb2 Pdcd6ip Lhx2
